Compounds and their targets, Probes & Drugs
Organism: Homo sapiens
Each line gives the genes, then the name.

SIGMAR1 (biochemical pActivity 7.57) -> PD218391
SIGMAR1 (biochemical pActivity 7.6) -> PD150538
SIGMAR1 (biochemical pActivity 7.62; cellular pActivity 6.48); TMEM97 (biochemical pActivity 8.7) -> ISO-1 F-18
SIGMAR1 (biochemical pActivity 7.64; cellular pActivity 7.64); TMEM97 (biochemical pActivity 7.32; cellular pActivity 7.32) -> Benzamide derivative 8
SIGMAR1 (biochemical pActivity 7.65) -> PD241372
SIGMAR1 (biochemical pActivity 7.66) -> NORLEVORPHANOL
SIGMAR1 (biochemical pActivity 7.67); SLC18A3 (biochemical pActivity 9.51; cellular pActivity 9.66) -> CHEMBL129530
SIGMAR1 (biochemical pActivity 7.8); APP (inhibitor) -> Edonerpic
SIGMAR1 (biochemical pActivity 7.85); KCNH2 (biochemical pActivity 6.54; cellular pActivity 6.54); TMEM97 (biochemical pActivity 9.36) -> Isoindoline derivative 2
SIGMAR1 (biochemical pActivity 7.86) -> PD218566
SIGMAR1 (biochemical pActivity 7.88); OPRK1 (biochemical pActivity 6.8) -> PD092907
SIGMAR1 (biochemical pActivity 7.89); HTR2B (biochemical pActivity 6.54) -> PD243070
SIGMAR1 (biochemical pActivity 7.92) -> TC 1
SIGMAR1 (biochemical pActivity 7.92); TMEM97 (cellular pActivity 7.58) -> Fused aryl carbocycle derivative 9
SIGMAR1 (biochemical pActivity 7.95); AMPC (biochemical pActivity 6.2) -> PD217268
SIGMAR1 (biochemical pActivity 7.95); GRIN1 (cellular pActivity 5.14); GRIN2B (cellular pActivity 5.14) -> Phenethyl-(3-phenyl-propyl)-amine
SIGMAR1 (biochemical pActivity 7.98) -> PD242120
SIGMAR1 (biochemical pActivity 8.0) -> XJ 448
SIGMAR1 (biochemical pActivity 8.0) -> PD217347
SIGMAR1 (biochemical pActivity 8.05) -> PD241896
SIGMAR1 (biochemical pActivity 8.06) -> PD217288
SIGMAR1 (biochemical pActivity 8.1) -> PD217379
SIGMAR1 (biochemical pActivity 8.11) -> PD216824
SIGMAR1 (biochemical pActivity 8.13); DRD2 (biochemical pActivity 7.24); HTR1A (biochemical pActivity 7.94) -> PD182070
SIGMAR1 (biochemical pActivity 8.14); OPRM1 (biochemical pActivity 6.25) -> PD151280
SIGMAR1 (biochemical pActivity 8.16); TMEM97 (biochemical pActivity 8.27) -> PD241672
SIGMAR1 (biochemical pActivity 8.24) -> PD048065
SIGMAR1 (biochemical pActivity 8.24) -> PD073864
SIGMAR1 (biochemical pActivity 8.28); TMEM97 (biochemical pActivity 8.06) -> PD241795
SIGMAR1 (biochemical pActivity 8.35) -> PD075730
SIGMAR1 (biochemical pActivity 8.38); DRD2 (biochemical pActivity 6.24) -> PD182072
SIGMAR1 (biochemical pActivity 8.4) -> PD217287
SIGMAR1 (biochemical pActivity 8.41) -> Sigma-1 receptor antagonist 2
SIGMAR1 (biochemical pActivity 8.41) -> PD217084
SIGMAR1 (biochemical pActivity 8.41) -> PD217346
SIGMAR1 (biochemical pActivity 8.41) -> PD229241
SIGMAR1 (biochemical pActivity 8.41); HTR1A (biochemical pActivity 6.65); DRD2 (biochemical pActivity 5.6) -> PD182071
SIGMAR1 (biochemical pActivity 8.43); OPRD1 (biochemical pActivity 5.3) -> PD242236
SIGMAR1 (biochemical pActivity 8.44) -> PD217087
SIGMAR1 (biochemical pActivity 8.44); TMEM97 (biochemical pActivity 7.65); HRH3 (cellular pActivity 8.11) -> KSK68
